# propionyl-CoA carboxylase activity

Organism: Xenopus laevis
Source: Gene Ontology annotations
Aspect: molecular function
Evidence codes: IEA electronic annotation

Catalysis of the reaction: ATP + propanoyl-CoA + HCO3- = ADP + phosphate + (S)-methylmalonyl-CoA.

Genes annotated directly (3):
- pccb.L (propionyl-CoA carboxylase subunit beta L homeolog): enables, IEA
- pcca.L (propionyl-CoA carboxylase subunit alpha L homeolog): enables, IEA
- pccb.S (propionyl-CoA carboxylase subunit beta S homeolog): enables, IEA

Identifier: GO:0004658
Parent terms: is a CoA carboxylase activity
